Organism: Homo sapiens
Source: DisGeNET, curated associations
Class: Disease or Syndrome

Associated genes (4):
- FGG (fibrinogen gamma chain): score 0.53; CTD; 0 papers
- FGB (fibrinogen beta chain): score 0.36; CTD; 0 papers
- FGA (fibrinogen alpha chain): score 0.33; CTD; 4 papers
- ABCB11 (ATP binding cassette subfamily B member 11): score 0.30; CTD; 1 papers

Disease: Afibrinogenemia
UMLS: C0001733
